# PMC7806950-mmc2.xlsx-HP1g Significant-DEGs-Table S2 Significant DEGs Following Targeting Of dSaCas9-repressors To DUX4 DUX4

Organism: Homo sapiens
Source: Enrichr library Rummagene transcription factors
Set type: gene sets mined from supplementary tables of open-access papers
Resource: https://rummagene.com/

Genes (137):
ACSM5, ACTG2, ADRA2B, ANGPTL7, APOA1, APOL1, APOL2, APOL3, APOL4, ASPA, ATP2A1, ATP8B3, B2M, BST2, C1QL1, C1QTNF7, C1R, C1S, C2, C3, CASP1, CCKAR, CCL2, CCN5, CD36,
CD68, CDC42BPG, CFB, CHRND, CKM, CLEC18A, CLEC18B, CLEC18C, CMPK2, CNN1, COL9A2, CSTA, DDX60, EPSTI1, EPYC, FRAS1, FRZB, GCH1, GDF5, GRIA1, GRIP2, GSG1, HELZ2, HERC6, HS6ST2,
ID1, IFI27, IFI27L1, IFI27L2, IFI35, IFI44, IFI44L, IFIH1, IFIT1, IFIT1B, IFIT2, IFIT3, IFITM1, IFITM3, IL15RA, IL20RA, IL27RA, IL6, IRAG1, IRF6, IRF9, ISG15, ITGA8, KREMEN2, KRT18,
LAMP5, LGALS3BP, LGALS9, LGALS9B, LGALS9C, LMOD1, LTK, LY6E, LY75, LY75-CD302, MAPK15, MASP1, MDK, MX1, MX2, NPNT, OAS1, OAS2, OAS3, OASL, OTOF, OVCH2, PARP14, PARP9, PATL2,
PLSCR1, PRELP, PSMB8, PSMB9, PTN, RIGI, RSAD2, RTP4, SAMHD1, SCN2A, SCRG1, SCT, SEPTIN4, SERPING1, SLC15A3, SLC1A2, SLN, SPTBN5, ST8SIA6, SULT1E1, TAGLN, TLR3, TM6SF1, TMEM229B, TNFRSF10A,
TNFRSF10B, TNFRSF10C, TNFRSF10D, TNFSF10, TPPP3, TRIM14, TYMP, USP18, USP41P, UTS2R, VCAM1, VGLL2

Study: PMC7806950
